Tooth Abnormalities
Homo sapiens, Comparative Toxicogenomics Database

Identifier: MESH:D014071

Marker or mechanism genes (10):
- ANKH (ANKH inorganic pyrophosphate transport regulator): PMID 18027777
- FGFR2 (fibroblast growth factor receptor 2): PMID 10631169
- LRP4 (LDL receptor related protein 4): PMID 16207730
- MSX1 (msh homeobox 1): PMID 14630905
- PAX6 (paired box 6): PMID 7559133, 9363853
- PITX2 (paired like homeodomain 2): PMID 10499585
- RUNX2 (RUNX family transcription factor 2): PMID 14688224
- SLC39A13 (solute carrier family 39 member 13): PMID 18985159, 22228435
- TBX3 (T-box transcription factor 3): PMID 9207801
- TMCO1 (transmembrane and coiled-coil domains 1): PMID 20018682
